Organism: Xenopus laevis
Source: Alliance of Genome Resources disease annotations
Further genes annotated only to more specific terms: 438
Evidence codes: IEA electronic annotation

Associated genes (8):
- pdgfra.L (platelet derived growth factor receptor alpha L homeolog): marker via orthology, IEA based on PDGFRA (Hsa)
- pgr.S (progesterone receptor S homeolog): implicated via orthology, IEA based on PGR (Hsa)
- pdgfra.S (platelet derived growth factor receptor alpha S homeolog): marker via orthology, IEA based on PDGFRA (Hsa)
- pgr.L (progesterone receptor L homeolog): implicated via orthology, IEA based on PGR (Hsa)
- flt1.L (fms-related tyrosine kinase 1 L homeolog): marker via orthology, IEA based on FLT1 (Hsa)
- flt1.S (fms-related tyrosine kinase 1 S homeolog): marker via orthology, IEA based on FLT1 (Hsa)
- nkx2-1.L (NK2 homeobox 1 L homeolog): implicated via orthology, IEA based on NKX2-1 (Hsa)
- tert.L (telomerase reverse transcriptase L homeolog): marker via orthology, IEA based on TERT (Hsa)

Disease: uterine disease
A female reproductive system disease that is located in the uterus.
Identifier: DOID:345
Synonyms: uterine diseases
Parent terms: is a female reproductive system disease
Child terms with annotated genes: McKusick-Kaufman syndrome (1); endometrial disease (272); adhesions of uterus (2); cervix disease (245); endometriosis of uterus (4); placenta disease (36); Uterine Neoplasms (414)
